Organism: Mus musculus
Source: miEAA, miRTarBase mature

microRNAs (3):
- mmu-miR-1943-5p
- mmu-miR-1952
- mmu-miR-345-5p

microRNA set: Atic
